Organism: Mus musculus (genes given as human orthologs)
Source: Harmonizome dataset WikiPathways Pathways 2014
Set type: pathway

Genes (11):
- FGF10 (fibroblast growth factor 10)
- KAT2B (lysine acetyltransferase 2B)
- PTF1A (pancreas associated transcription factor 1a)
- NKX6-1 (NK6 homeobox 1)
- PDX1 (pancreatic and duodenal homeobox 1)
- RBPJL (recombination signal binding protein for immunoglobulin kappa J region like)
- PROX1 (prospero homeobox 1)
- RBPJ (recombination signal binding protein for immunoglobulin kappa J region)
- NOTCH1 (notch receptor 1)
- CTNNB1 (catenin beta 1)
- HES1 (hes family bHLH transcription factor 1)

Gene list: Ptf1a related regulatory pathway(Mus musculus)
Link: http://www.wikipathways.org/instance/WP201_r69113
